Disease: brain small vessel disease 1
Species: Mus musculus
Database: Rat Genome Database disease ontology annotations
Description: A brain small vessel disease that is characterized by fragile small blood vessels in the brain, leukoencephalopathy, increased risk of stroke, seizure and migraine and in some cases Axenfeld-Riegar anomaly that has material basis in autosomal dominant inheritance of heterozygous mutation in the collagen type IV alpha 1 chain gene (COL4A1) on chromosome 13q34.
Identifier: DOID:0090125
Synonyms: autosomal dominant retinal arteriolar tortuosity, infantile hemiparesis, and leukencephalopathy; brain small vessel disease 1 with or without ocular anomalies; brain small vessel disease with Axenfeld-Riegar anomaly; brain small vessel disease with Axenfeld-Rieger anomaly; brain small vessel disease with hemorrhage; brain small vessel disease with or without ocular anomalies
Parent terms: is a autosomal dominant disease; is a brain small vessel disease; is a Retinal Hemorrhage; is a Leukoencephalopathies
Evidence codes: IAGP association of genotype and phenotype; ISO sequence orthology

Genes annotated directly (2):
- Col4a1 (collagen, type IV, alpha 1): IAGP from MouseDO; ISO from OMIM; ISO from ClinVar PMID:10713126; 1 more
- Kat6b (K(lysine) acetyltransferase 6B): ISO from ClinVar PMID:25741868
